phenylacetyl-coenzyme A:glycine N-acyltransferase activity
Bos taurus, Gene Ontology annotations

Catalysis of the reaction: phenylacetyl-CoA + glycine = H+ + phenylacetylglycine + coenzyme A.

Identifier: GO:0102080
Parent terms: is a acyltransferase activity, transferring groups other than amino-acyl groups
Aspect: molecular function
Evidence codes: IEA electronic annotation

Genes annotated directly (1):
- GAT (glycine-N-acyltransferase-like): enables, IEA
